# leucine metabolic process (GO:0006551)

Organism: Drosophila melanogaster
Source: FlyEnrichr library GO Biological Process GeneRIF
Set type: genes linked to the term through PubMed papers that mention both

Genes (9):
- AGO2 (Argonaute 2)
- BEAF-32 (Boundary element-associated factor of 32kD)
- Ilp8 (Insulin-like peptide 8)
- Lapsyn (Leucine-rich repeat activity-regulated protein at synapses)
- Lgr3 (Leucine-rich repeat-containing G protein-coupled receptor 3)
- Lrrk (Leucine-rich repeat kinase)
- mnd (minidiscs)
- Nos (Nitric oxide synthase)
- Sik3 (Salt-inducible kinase 3)
